# SATB1

Organism: Homo sapiens
Source: Harmonizome dataset JASPAR Predicted Human Transcription Factor Targets 2025
Set type: transcription factor
Association: target gene-transcription factor associations predicted using known transcription factor binding site motifs
Measurement: association by computational motif search

SATB homeobox 1. This gene encodes a matrix protein which binds nuclear matrix and scaffold-associating DNAs through a unique nuclear architecture. The protein recruits chromatin-remodeling factors in order to regulate chromatin structure and gene expression. Multiple transcript variants encoding different isoforms have been found for this gene. [provided by RefSeq, Sep 2010] (NCBI Entrez Gene Database, 6304)

Genes (2420):
SMUG1, H4C15, NAPSA, NF2, NANOGNB, DYTN, FCGBP, ASDURF, ATP1B2, PCDHAC1, BAX, AKR1C1, H3C7, ZNF221, COPS2, GYPE, FSTL5, OPN1MW3, PGCKA1, NBPF8, SLITRK6, TMEM225B, KAT14, UNC13B, UNC93A,
OR2K2, DNAJB13, ZNF705G, EMX2, OR2G6, GJA9, TRAPPC8, VN1R5, DMXL1, EYS, C4BPA, H2BC4, ASMT, NT5C1B-RDH14, ESM1, TAAR1, OR1Q1, OR4L1, AASDHPPT, CUX2, EXOSC3, MYADML2, THBS2, ZC3HAV1, SPRR2E,
RRH, RNFT1, PNN, IL31RA, BRS3, FPGT-TNNI3K, COL5A2, SGK3, ARL14EPL, GAPT, ADAM18, CDSN, ERICH2, COL14A1, SPINT2, SPINT4, OR4C16, SLC38A11, ABCB11, TSHB, OR11H2, GSTM2, AMHR2, GANC, CCL23,
OR4K17, PIK3C2G, METTL22, PROC, TMEM39B, LIPI, THSD1, OR2L2, TRIM43B, CDKAL1, COIL, ALG13, IL36RN, SPX, OR4C15, GMNC, PET117, GBA1, CEP44, ZNF527, KISS1R, HSD17B3, APOL6, SIRT6, PEX11G,
VRK1, CHAF1B, GPATCH1, RACGAP1, CUL4B, XRCC5, TPSB2, RAB33B, NEIL1, OR2B6, TAF13, SCAF1, GLIS3, VWC2L, OR2L3, ARHGEF11, TNFAIP3, PTPMT1, KLRC2, ATG5, CD163L1, GTF3C6, ARL9, DORIP1, DNAJC15,
SLC7A8, OR2T5, DEFB114, ZNF765, EEF1A1, COPS3, PCDHA5, ARHGEF9, MYOZ2, CANT1, SNRNP48, VPS72, TMEM202, NOX3, SNX24, LYZL1, OR8U1, CCDC54, SLCO1B1, OR4M2B, RIMBP2, B3GNT6, P2RY13, DDI2, OR4K2,
ZFHX4, CXXC4, LYZ, TMIGD1, OR8H3, PCDHA6, DEFB112, RPL21, BMX, TAS2R43, SSU72L6, KIT, MUC20, SPATA16, CDRT4, TRIM64, ARF6, DGKB, ANKRD61, GALNTL5, GNAT3, ADH7, RERG, COMMD9, MTO1,
CGAS, KRTAP10-11, PLEKHG7, H2AC11, RGS18, CFHR5, ARHGAP11B, PRPF3, PPP1R9A, NFKB2, KIF18A, ABCA9, ABCB1, ROS1, KRTAP21-3, KNL1, TARP, ALG9, EI24, PLAC1, ZC3H12B, ZC4H2, FGF12, TOX4, EHHADH,
CRIPTO3, LIN7B, COLGALT1, ABCC10, MED24, ZNF215, TAF7L, RDH8, TLR8, ATAD1, TTC24, ZNF800, ECSIT, OR4K14, TRAF1, CREB3L1, TLCD3B, SUSD6, UBE2I, IFNL1, FKBPL, CTHRC1, HIP1R, CASP5, CBLL1,
TRIM59, LRRC37A3, PCDHGA5, CABCOCO1, ERVV-2, PPP1R42, WFDC11, ATP6AP2, PPIL3, WDR76, MFAP1, CAPZA2, IFNG, KRTAP6-2, SPATA31D4, SPATA31D3, KIF20B, KERA, OR5AK2, UTP15, TNFRSF11B, SPNS1, METTL2A, PCDHGB5, DYDC2,
GABRG2, SLCO1B3, KCNA10, LDHD, DDX60L, RNF7, PNKD, CHGA, AGR2, OR4Q2, PDS5B, NPIPB6, EFCAB13, RNLS, COMMD3, APLP2, TG, RAB37, IRF1, RBM7, EFCAB9, OOSP4A, TTR, ZBTB1, ZNF521,
OR52N4, CFAP54, NIF3L1, SELENOP, OR2T33, AKR1E2, TMEM183A, MPZL3, SMCO3, ARTN, SPINK14, ZFP37, HHLA1, PTPRU, CES5A, CD9, DBF4B, TTC5, ERVV-1, MEP1A, GOLGA1, FRG2C, OR5B3, ZNF396, F9,
BABAM2, GYPB, PDE6H, CYLC2, ASB15, OR10Z1, SUCNR1, OR5A2, ZNG1E, RAD21L1, RUFY1, PELI2, IPO11, TAS2R50, RNASE9, OR1B1, OR6K3, RUNX2, AADACL2, NUBP2, RRAS, PRRX1, TNXB, CHORDC1, SEMA3A,
CDY2A, MYH14, OR2H2, FANCM, KRTAP20-3, MGME1, ZNF195, IMPG2, DLC1, GCM1, LRRTM4, TAS2R31, PCDHB15, MGAM, RBMXL2, RNF212B, IL26, TSC2, TRIM40, PMP2, LAP3, GTF2H3, C1D, EIF2B1, KRTAP20-2,
OR2L5, GJA8, FYCO1, INSIG2, EID1, SLC38A3, TAS2R13, LIMK1, CFAP300, NMS, CSTF3, KRTAP20-4, PKD2L2, ILF2, OR8H2, SPINK6, UVSSA, ANXA13, PDK2, DAPK1, CLIP4, HIGD1C, OS9, UBN2, OIT3,
COL10A1, OPRPN, DHX34, EVI2B, BCO2, ADAM21, SYNJ2BP, SYNJ2BP-COX16, OPN3, BTAF1, MAP1LC3A, CTSV, LGALS3, ZNF726, MIER3, OR4N2, TAS2R20, ARHGAP11A-SCG5, MAVS, WBP11, OR1L1, CNPY3, TMPRSS2, OR2J2, FOXR2,
MPZ, COL6A5, TRIM43, COX16, CYP2C8, SGSM1, SLC38A1, TMEM31, RNF8, GOSR2, HTATIP2, MYH8, MECR, PPP1R15A, TAX1BP1, SPDYA, ZNF649, ANKRD24, SERPINI2, SDHAF1, ODAM, TAB1, GPR32, MEPCE, CPB2,
GPR61, IFIT3, CORO7-PAM16, SYCP3, ZNF212, ZNF92, PRRX2, CDC42EP1, ACTN4, COX5A, ORAI1, OR4D1, MARCHF2, KLK14, PDE6G, TMED2, UNG, CLDN10, GRID2, EDARADD, GARS1, SAGE1, CIITA, MMP13, DUSP21,
LMCD1, RPP14, NIBAN2, HTD2, TMEM52B, GBP7, ZNG1B, FBXO27, FBXO8, MRPL4, BABAM1, GID8, SPINK13, VN1R1, COL28A1, UGT1A1, DEFB134, BAAT, POLR2J3, OR4N5, ANKRD22, GDPD4, ANKRD30B, OR5L1, THEMIS,
CLEC9A, MECP2, CACFD1, EMC7, MBD4, SPATS2, OR2A1, FBXO25, PM20D2, SHPRH, HRH4, CLCN3, OR10G7, OR10K1, RAG2, ADAP2, TEFM, PYHIN1, MGMT, RNF222, APOBEC1, MALRD1, RAD23B, COG6, ZRANB3,
TMEM17, NUGGC, OOSP1, BDNF, ZSWIM2, GNAO1, ARSF, MED17, ADGRL2, SEMA6A, ATP13A5, METTL2B, VSIG2, G3BP2, OR1A2, OR2D3, ARSG, THAP6, GAGE12B, CHIC1, ITFG1, SSMEM1, DCLRE1B, IL22RA2, DSG1,
MS4A1, SNRPN, TMPRSS15, FMNL1-AS1, MS4A2, OR10G9, ZC2HC1C, SRR, POLR3F, COMMD3-BMI1, HSD17B7, PHF8, PLEKHM3, GPHN, MSR1, NPEPPS, ADIG, GTF2E2, OSTN, OR2M2, GPA33, SPINK5, SUDS3, MFN1, TAF8,
CCND3, GPR65, TSR2, MRPL15, RNF128, CARD8, SETD6, FRRS1, NME4, SEC23A, HTR3E, EMSY, PRL, SUN3, FURIN, FBXO40, SLC1A3, HLA-F, BSPRY, LRRC69, AKR1C4, OSTC, LECT2, ITLN1, ACTR10,
CHUK, TGIF2LY, TGIF2LX, CTIF, ENTREP1, GPR150, MARCO, SCN1A, RPTOR, PRR32, CDH19, OR8H1, SEC23B, HADH, SEPTIN2, HHLA2, OR11H1, OR11H12, COBLL1, MUC15, NLRP8, EIF4EBP2, TMED7-TICAM2, GNRH1, TRPC5OS,
RERGL, DPEP2NB, OR52E1, PLB1, ZNF709, LARP7, TEX50, AKAP13, CXCL13, ZNF30, SCN2B, CRISP3, RGS20, CHMP7, EPG5, MINAR2, SCO1, OR2T10, MYH15, TEX47, ZNF844, F13B, CD200R1L, HOXC12, RBM10,
NOX4, RTL8C, OR52N1, VSTM2A, SMOX, HRNR, MAPK6, GLYATL3, AUH, OR1J2, RMDN2, DEFB130A, LRIF1, KCNH8, PNPLA8, GALNT5, ABCA13, MCF2, EVI5, LMO3, HMGXB4, TMEM247, GRAMD1C, CTLA4, IMPG1,
PSMA3, UBXN4, DUT, RXYLT1, OR4C13, KDM5D, ZBBX, DEFB104B, COMMD10, TMPRSS11A, RFPL4AL1, CFHR1, MITD1, MRPL30, FDCSP, RBM19, UBE2E3, FOXC2, NBDY, BTBD16, PSMC2, OR4D9, TMEM63B, RAB6C, S100G,
CLTC, POLR3E, LRRK2, SELE, GNPDA1, SLC26A7, CD101, MYL10, CALCRL, PCNX4, SAMD9L, FCER1A, ANKRD53, LIMD1, OR56B1, CRNKL1, SMR3A, SSU72L3, DNAAF4, SPMIP7, MYT1L, PAGE2, PAGE2B, FCRLB, PPP2R3A,
PCDHA4, SSU72L5, DNAH10, PRR16, OR5AR1, CYP2D7, TMPRSS11E, ZNF397, OR9H1, PRR27, OR1R1, PALMD, GSTO1, VHL, OR9G9, TRMT44, CHTOP, FTO, FAM47C, IBSP, LYZL6, CTNNA3, SLC9A9, RPE, CSNK2A2IP,
CYP4B1, ZNF713, KDM1A, MROH9, TEX46, ZNF143, CARNS1, ABCA6, OOSP2, COX7B2, CD86, OR4K5, HERPUD1, OR12D2, GNAS, DHDDS, OR5H14, ZNF233, PCDHB11, SPIC, ZC3H6, PPARGC1A, OR5H15, LRRC70, TMEM268,
RIN3, RPS9, GXYLT2, PRAMEF10, PRAMEF11, PRAMEF6, PRAMEF26, ASB14, CIMAP3, POU2AF2, GPR141, FAM229B, AKNA, DYNC2H1, TECRL, IARS1, ANKUB1, ARPP21, GPRC5C, FHL5, OR4A15, WDCP, ACOT1, KBTBD12, SRBD1,
SLC9C2, DNAJC19, USO1, SLC36A2, SLC31A2, PRKDC, MCM4, OR7A10, TAF12, OR5H1, CSRP3, WWTR1, MPP4, ASB17, SLC25A46, FBXO21, OR6C74, XPOT, TSBP1, TTC36, PCDHA10, OARD1, NPIPB3, NPIPB4, OR51D1,
SMIM17, NIT1, PFDN2, CFH, RAB21, RBMY1D, APEX1, OR2T11, MRRF, MYO1H, WIPF2, TMEM81, AKAP17A, PAPPA, RAB42, RPA3, OR8B12, FANCG, GNE, CPHXL2, FZD9, TTK, OR8U3, PADI4, DHDH,
SEC14L3, SLC27A2, KCNH5, ATP8B4, TEX101, SLC22A8, TUBGCP4, TP53I13, ZNF484, DDR1, ING3, NCF1, KRTAP4-5, GAL3ST4, SLCO1B3-SLCO1B7, PARPBP, NUP37, SCHIP1, CTSK, ITGB5, LMAN1, RHAG, SUB1, FRK, CDCA4,
GIMAP8, UTP11, WIF1, MGST1, DUSP14, REXO5, LMOD2, TRPS1, H2AP, IGFL4, BPNT1, ZNF420, SYNE2, CASP14, EIF2S3B, PIF1, CRYGS, OR10A3, FAM47E-STBD1, BPIFC, DUXA, SPATA18, TMLHE, SMG8, ATP1A4,
GIMAP2, ATP11C, COL4A5, PPP2CB, SNX2, OR7C2, GPNMB, FXN, SEC24D, OR2L13, BUB1B-PAK6, RNASE6, DUSP12, KRTAP22-1, SNORC, ZNF534, CLEC20A, CATIP, PLOD1, SLC29A1, CLEC18C, PLAAT3, CUBN, TFEC, H2BC11,
KLRC3, BTN1A1, METTL15, CLPTM1, TNRC6B, PARM1, ACE2, CNGB3, ZNF547, M1AP, TMEM191C, BTN3A1, PSMA6, C3AR1, MOBP, OR5T2, GLTPD2, INTS8, ENTPD1, FIP1L1, CLEC2D, COX7A2, CASP8, MRPL13, RLF,
MS4A3, HTR3D, ACTN2, RIPOR2, ITGB1, EIF3C, PLAGL1, ERICH5, DNAJC12, ARAF, ATMIN, LRRN1, HSD17B2, SRRM1, RPL3L, OR6K6, EIF3E, TYRO3, SLC25A48, LSM12, ZNF136, MED31, SGCD, RASD2, FUNDC2,
TANK, OR10G4, OR52A5, CUTC, COQ10A, FGD2, LDHA, RPS16, GARIN1A, UNC5C, GABRR3, PLA2G1B, HIPK4, ADAMTSL4, CBLN4, CDK1, GPAM, OR5D13, RPL26L1, PAK4, FBXO47, ZSCAN16, AMIGO2, NDRG4, PRR15,
RMND5B, TMEM94, ZSCAN9, VEGFD, TAAR6, DEFB113, ERCC6L2, CLRN3, ZC3H11B, CLDN12, OR51F2, INTS10, ZSCAN12, SMIM23, A1CF, MARVELD1, AVEN, CD160, MRFAP1, DDX19A, HBQ1, SNRNP35, TEX13D, MEF2C, MCM8,
SERPINB10, OR4D10, ADAD1, RAB11A, CITED2, GALNT3, GCLC, DEFB109B, PRRC2A, BOC, CDY1, GPR171, MEIOB, RAB26, UNC45A, PDZD9, TM4SF20, HOXC4, PCYOX1, CPB1, CCDC172, C1QBP, LONP2, PSMA7, AIFM2,
TMEM191B, TMEM120B, SCCPDH, WDR82, TMCO2, L3MBTL4, NSUN7, NOP2, MMP1, ITIH2, CRCP, CALCOCO2, RNF207, SCNN1D, NEIL2, OTUB1, PHGDH, PSMD8, RRAS2, MADCAM1, ZNF487, LCN12, VAMP7, FSD1, RPP38,
CD200, NIPSNAP3B, AP5S1, ZNF492, RNF13, PIGL, SPDYE18, CPAMD8, GDF5, NIPSNAP2, DEFB131B, MED12, HSD3B2, STX19, MACROD2, LGMN, NMI, ENSA, CCDC66, GPM6A, NOTCH2, SNN, CARD16, DTX4, RPL39,
FCER1G, BASP1, ZNF843, APOH, SMPDL3B, SH3BP5, TTI2, PLEKHM2, CTRC, SPATA21, UGT2B7, VN1R2, FRAT1, S100PBP, FRMPD2, OR5D14, ITGA10, TAGLN3, OR4F17, TNFAIP6, DNM2, CD163, TIMELESS, TEKTL1, EFHD1,
KCNN1, ALPK3, UBOX5, CNOT6, FAM25G, IFNA1, IREB2, RPS3, EXD2, STK32A, DRAXIN, GABRP, GADD45A, OR13A1, DHX36, RASSF6, PNLIPRP3, DCLK2, ASPN, ADAM17, FMO4, NECTIN4, NUTM2D, NUTM2B, NUTM2A,
RNF146, PCDHB10, MRPS33, TAS2R7, REPIN1, FEZF2, COLEC10, RPS6KA6, GPR34, PCDHGA6, DAPK2, HMSD, TCF7L2, OR51T1, OR52J3, TRMT11, DTWD1, FAM227B, HOXC6, MNS1, FAM186A, CRACR2A, SEC24C, OR10H3, TFAP2D,
GABRA2, TBXAS1, MACC1, MTRF1L, RHOH, TREML1, SPATA31D1, TNKS2, MITF, ZNF718, OR52D1, NOX5, KLHL8, GORASP2, ATP1B3, UGT2A1, CMC2, TNKS, NEK1, SKIC8, PAMR1, GPR87, UMPS, SPATS1, TEX14,
PHEX, ZNF22, IGBP1C, ZFX, NDNF, KCNJ2, IL38, CHAF1A, OR10X1, BICRAL, CFAP73, ADGRD1, PPP4R4, PGBD4, AWAT1, GPR15, IL18, CLTA, KRT222, GNRH2, CCNDBP1, ALDH1L2, WASHC4, OR51L1, RHOF,
SLC39A12, ADGRG7, ADAM20, FUT2, NEIL3, NLRP4, NLRP11, INPPL1, TMPRSS7, BNIP5, GAS2, SPTA1, IFNA21, SLCO1A2, OR4E2, SGTA, DMAP1, AKAP6, KLRF1, OR2W3, PLK1, TP53RK, SIDT1, KLK13, GARRE1,
GDAP1, SMAD5, DPRX, RHOJ, TASP1, LRFN3, STEAP1B, ZNF852, AMER3, MSX2, ESCO2, XTBD1, SPATA31A3, WIPI2, CMKLR1, LARP1B, WDR18, ZEB1, RPL29, OR2T1, HSD17B6, MACROH2A2, SYT4, KLC3, OSBP2,
TUBA8, OR3A3, PLA2G4C, MED30, EFEMP2, TTC1, MX1, B3GALT2, SLC39A5, WDR88, PARP9, RBBP6, ARHGAP1, CP, DPY19L4, CT47C1, XIRP2, CEP97, MAP9, ZCCHC7, MOV10L1, RSBN1L, RPS23, PCDHGB3, WARS2,
STAP1, SAP18, DDX53, PLA2G4A, CAPRIN1, SLC2A3, NEK2, HECTD2, PCDHA7, PHF24, WSCD1, RMC1, YIPF4, OR1J4, PPIL1, ARHGAP33, PCDHA3, H2BC12, MRLN, KAT5, RBM46, RAB3IP, TAC1, GPD1L, TSLIG1,
SLC35A3, SCGN, FAM13B, OR5I1, IFT52, HPRT1, LAMB4, TGFB1I1, SMTN, KDM4A, ZFYVE27, DLX1, OR5H6, NFIA, ZBTB10, ERGIC3, BLID, TMEM35A, RAPGEF3, PCDHGA1, OSBPL1A, PIK3CG, VIM, CXXC1, ZNF507,
RGS1, IGSF9, SMIM35, PFKFB1, TM9SF4, PEX5, DNTT, RGPD1, EEF2K, LAIR2, LILRB1, CASD1, SLITRK5, PCDHB14, HECA, ZNF304, OR1C1, DEFB119, SGIP1, REG4, CFTR, KCTD5, H2BN1, GFM1, GOLGA4,
UBQLNL, RRAD, VDAC2, KRTAP13-1, NEB, BTG4, OR10D3, TRIM42, LIX1, CADPS2, USH2A, GLIPR1L2, ZNF300, KRT2, FREM2, LOC101928965, CLRN2, LINC02268, DENND1C, LUZP2, SECISBP2L, SP8, SPC25, CRISP1, WDR72,
RARS2, ORC3, GSTA1, RFPL4A, HERC6, AGO3, GPAA1, SLC10A5, PRAMEF1, ENPEP, SAMD9, LRRC19, UGT1A6, H2AC6, PPP4C, DYRK1A, ZNF880, RASL10A, CLDN14, S100A11, TNIP3, AKAP14, LYPLAL1, OR52N5, METTL17,
LEUTX, CRYBA1, ATP2C1, MRPL50, SLC26A3, FIG4, RPN2, GK5, AGR3, PCYT1B, DDIAS, RPL36, FZD6, CNTN2, VCX, ZNF862, HSPA2, POLR2K, MYO16, PCDHA12, SCML4, DEFB121, TCEAL9, FUT1, ZEB2,
FGF21, APOBEC3C, AMELX, MTERF1, OR52K1, DDR2, TBR1, CDKL4, ACSM3, ZSCAN23, ENO4, ACSS3, TAS2R10, PAX9, IFI27L2, ZNF770, ATP5PB, TIGIT, YAP1, FPR1, CHRM5, PKP1, ZBED8, MRPL48, CLCN5,
LYG2, EXOSC8, CCDC198, PIKFYVE, FCRL4, KRTAP19-8, PDE8B, ISG20, IRAK1BP1, FBXO34, OR4M1, ANAPC5, COQ5, SLC52A1, PLCG2, SSX2, SSX3, MAP2K6, EPHX3, ENPP6, CLDN24, MRPL37, SOAT2, NHERF4, ADGRF4,
GRM1, TBPL1, AFG3L2, CCDC124, CENPF, FETUB, CHD1L, PFDN4, TIRAP, LYRM9, ERMN, RBMX, GSTA2, ZMPSTE24, SPRY1, GATM, AFG2B, GDF10, CYP2U1, OR52E6, ABLIM3, ABCG1, SAMD7, FOXR1, TYR,
KCNJ13, RNF144A, THAP5, TRIM51, KRTAP15-1, IL33, DNAH8, GARIN2, IMMP1L, TLR7, CHCHD2, OR2AE1, GRIA1, ZMAT4, PTP4A1, SYT16, SPATA31F3, ATP5MG, GRM3, FARSB, TRUB1, MAP7D3, GRXCR1, CNIH4, ZBTB33,
DNAJB6, TRAPPC3L, WASH8P, TSLP, DEFB130B, TCHP, STK4, THSD4, KRTAP1-1, TRMU, CHD3, DEFB108B, CLEC1B, KIAA1210, GUCY2D, HELT, KCTD3, CRYBG1, SEPTIN4, RNASE7, CHMP2B, B3GNT5, PDE4DIP, MTERF4, HCCS,
DNAAF5, BLOC1S6, ARL13A, LMO7, OR51E2, OR51C1, MSTN, POLG2, ZFP42, ARMCX3, KLRF2, FHIP2A, CHAC2, TASOR2, AARS2, KLKB1, ERG, RPS15A, OR5D3, TYW1B, SOSTDC1, CLDN34, CLPP, NUDT13, MBLAC1,
PCDHB4, USP26, UBL4B, LZTS2, OR10C1, MYH3, HEXD, RBP4, APBB1, TMEM125, FGD6, MSANTD3-TMEFF1, TXLNA, SBSPON, CDH18, ARHGAP5, VNN2, DNAJB2, SCOC, ZNF502, OR4C5, INO80C, CCDC81, PRPF38B, MNDA,
GJD3, ZNF561, TRMT9B, FKBP1B, DUSP28, ERMARD, RXFP3, DYNLT2, AP4M1, PEX7, PFKM, DDX5, IFI6, RPL22L1, BARHL1, ZNF25, TLR10, RABL3, OR6C65, UQCC6, RHBDD1, ATXN3, HTRA4, CPQ, SMC4,
DTHD1, ODAPH, MAGED1, NCSTN, NAXD, CDK14, PTPRQ, PTCHD4, CACNA1C, OR6C6, LMNB1, KTN1, OR5P2, FSD1L, LMOD1, GIMD1, NPIPB11, NPIPB12, IL20RB, OR7E24, PATE2, GIMAP7, CYLC1, PDXDC1, IPO13,
SOCS4, GTF2E1, OR8S1, GLRA2, IAH1, ACBD5, OR7G1, GSTCD, FTCDNL1, BRMS1L, NAALAD2, KDM3B, PNPLA1, FGA, BFAR, PARN, ADRA1B, CPLANE1, REL, OR5AP2, CASP1, REXO2, RPS27A, IFIT2, WDR41,
PTHLH, ATP6V1C1, CCDC91, PLAC8L1, ACOT8, INPP4A, RNASE11, ANGPTL3, OR52I1, ATP2A2, APOBR, AGTR2, BRIX1, RTF2, NCOR1, H4C7, PCDHB13, TFRC, TNP2, FOSB, TMEM45A, TRIM49D2, HNRNPCL3, INPP1, EPGN,
SPATA45, SLC25A28, BMP15, ORMDL3, RPL15, CBLIF, DEUP1, RAMACL, SMIM30, HEMK2, VAPB, GP5, CD200R1, CRNN, NPHP1, KRT32, TMEM123, HOMER2, SSBP1, PTPN21, SPZ1, DPPA3, ERBB2, SCYGR10, NPL,
GLMN, EDDM3B, COQ8A, BCHE, LRRN3, LRRC61, CD1E, SLC1A4, TBL1X, BTNL3, GLYAT, PCDHGB7, SRGAP1, COPS6, PCDHGA3, OR5F1, FAM240B, ECRG4, ZNF17, RAB14, PPIAL4E, LAMB1, SERPINB6, KCTD16, SFRP4,
RBMY1J, TRIM58, LRRIQ3, OR51V1, ATL1, RBMY1B, YOD1, FPGT, SCIMP, ABHD13, TMPRSS4, KIAA1586, AKAP4, UNC5D, ZBTB5, CLEC6A, PLA2G2E, OR5L2, ADAT2, PEX3, TRO, SOX2, RYR1, ZNF98, CAPN13,
LAMTOR2, TXN2, GPD2, PCDHB1, CHMP6, KLK10, SLC35C1, PCMT1, SAP30BP, RAP1B, CLK4, CCNY, TMEM222, ASB16, ACTG2, OR4F6, RECQL5, OR1K1, AK5, SNU13, SELENOK, TMEM267, UPK3BL1, RPS21-DT, DPP6,
CT45A7, CYP3A5, CT45A10, FGF14, TGM4, PMEL, MINPP1, TCERG1, CPNE2, MOK, STK16, GLB1L, BHMT2, SRSF3, WDR75, ZBED2, CNEP1R1, MAPK15, YY2, SLAMF7, MIDEAS, CABS1, MAGEB1, COMMD5, NR2F1,
TRPC6, FAXDC2, TMED6, KRTAP19-6, COL4A6, PYDC1, SERTM2, PDCD1LG2, SNX7, OR5M9, CLNK, SEC61A2, PCSK6, CHRNA3, NAA25, HLA-E, ZNF292, C4BPB, TARDBP, CLCC1, NOL9, SERPINE3, MYBL2, PAK1IP1, SSX2B,
ANKS4B, TOMM40, PRODH, MTR, ZBTB40, VEPH1, MFSD11, KRTAP12-3, ELAVL2, FAR1, P2RY12, PCDHA8, ZNF575, BBS12, BCL11B, ANKFY1, UFM1, KGD4, MTX2, NXF2B, KIAA1328, KIF7, TXNIP, NSUN3, ECM1,
PIAS2, RAB7A, SPHK1, PRAMEF4, SLC23A1, RBM17, NDRG1, FEZ2, CASP10, SRGN, SELENOI, OTULIN-DT, SOD1, RALGPS2, PROX2, NDST4, LRRTM3, ABCB5, ABT1, FNDC7, HEATR1, SLC22A1, VEZT, KRTAP9-3, CLEC18A,
NRSN2, FAM228A, ZDHHC23, SNRNP40, OR4C46, SH3BGRL2, FAM3C, M6PR, IZUMO1, SMCHD1, CLDN17, SEH1L, ADHFE1, ASB11, HOXA2, CPA2, SERF1A, SERF1B, PHF3, SLC9B2, CSTF2, IFNA6, PAAF1, CYP3A7-CYP3A51P, TMEM201,
EMC1, SLC15A5, ZNF723, CALHM4, RPAIN, PTBP2, HERC5, KLHL20, FER, TMEM207, CLEC16A, SSTR1, SYCP2L, GPX6, ARMCX1, FIGNL1, DEFB131A, SOX6, GCDH, P2RX3, CARD6, SCN3A, SSX4, NLRP7, TTLL6,
MCCC2, EHD1, CELF2, LRRC8C-DT, RFC3, ICE1, RBM18, EIF5AL1, CASR, PRAMEF2, HGD, ADAM28, NLN, SYTL5, ULBP2, SYT12, SYT1, PCSK2, CFAP44, VCAM1, UBR7, HMGCR, ATP6V1H, TLR1, TLR6,
BEST3, OR13H1, GON7, MDFIC2, ZFAND6, GOLGA7, PRKAR2B, CCDC174, ZCCHC18, AMPD3, STK17B, UBL5, FBXL12, GDA, PIGT, MUC13, OR2G3, FABP9, PCNA, GRID2IP, MPHOSPH9, SERPINB2, PBLD, TRIM2, GSTA5,
MAML1, THNSL2, ATP6V1E1, CXCR1, STT3A, CPM, SFI1, MTG1, MAPK8IP3, NMRK2, MED9, RNASE8, EXOC4, LDHC, SPPL2B, PLK4, PKN1, BCS1L, LSM7, NANOS3, OR51G2, NYAP2, ATP6V1B2, ZNF597, NAA35,
COG8, ST3GAL6, KHDC1L, UGT2B4, OR6F1, PLPP6, HDHD5, PIMREG, MYOCOS, CCN4, MYH4, RRP12, LRRC63, PGAM4, GDI2, DSCAM, CDC73, ALKBH3, P2RY10, SNAPC1, ASB12, FAM177A1, GTF2H5, CTSB, DEFB107A,
CEP250, SERHL2, HAUS1, MED25, TAS2R4, PTPRA, GPR37L1, SERAC1, SHQ1, ATP5F1A, PHOX2B, CT45A8, BCL6, PDPN, PLSCR5, ACOX3, ACBD3, ARHGEF2, PLGLB2, NUTM2F, PGM2, KRTAP9-1, MED10, IKBKB, ACTL10,
LRFN2, IFIT1, ALPG, SPMAP1, WWP2, CDH15, ATIC, WDR70, CFLAR, UFC1, PXDNL, IFNL2, LGSN, PCMTD1, APOBEC3F, CEACAM20, IGFL2, GET1, SERPINA9, WFDC9, CCDC116, HAO1, TICRR, COPS5, POLH,
CAND2, IVD, EQTN, ARHGEF33, NFATC2, EVX1, MAGED2, RPL38, SNTB2, PLPBP, SLC5A12, SINHCAF, SDR42E2, PCDHA11, CCAR1, SPOCK1, OR8J2, SIRPG, CEP70, RNF141, COQ7, OR6C68, SARS1, TPD52L3, SLC14A2,
CSTF1, LY6G6F, LRP10, TPD52L1, STARD3NL, ANTXR2, CSRNP3, TMSB10, RNASE3, CCDC39, SUPT6H, NKAPL, POLR2F, SLAMF6, ADPRH, USP47, CALM1, SLC17A4, UBA52, HNRNPAB, TTC12, WFDC8, MRPL43, SCGB2A1, OR11G2,
PIK3R2, FCAR, METTL14, STAP2, SERPINF1, EDDM3A, UNC45B, SLC39A8, OR5K4, PTX3, SLC5A4, ST3GAL4, PP2D1, SFTPA1, CDH17, SLC22A7, GCC2, KRT24, SLC36A1, TDRD15, PEX11A, CEPT1, MDH2, ANGPT2, DNAI2,
PCDHA9, GNAI2, RNF26, ZNF460, MSH6, CIMIP2A, FBXO39, ITPRIPL1, SYNPO2L, ZIC3, HIVEP2, H2AC25, SAMSN1, TMSB4Y, TRIM56, PSMD4, RPGRIP1L, HMOX2, EPX, APOL5, SULT1C4, PSMA8, GSTP1, PSEN2, GALT,
GALP, WFDC13, OGFOD2, NDUFB3, SURF6, KLHL24, RPLP2, CDC123, PCDHB7, E4F1, INHBC, GTF2IRD2B, ZNF517, LIPC, BBS1, RPL14, BRSK1, ZNF254, PIWIL3, CAPN8, TSPAN3, AP1AR, TBC1D32, SF3B2, ARID1B,
PRAMEF13, RPSA2, STAMBPL1, ZNF546, DCAKD, TKT, OR8A1, SCG2, OR6N2, MACO1, HINT1, PCDHB16, ITIH6, CCDC30, RGPD8, SOX14, PI4K2A, EFL1, N4BP2L2, SPANXA2, DMD, FREM1, SPANXB1, USF3, ZNF548,
TJP2, AGTRAP, BRIP1, DYNC1I2, RIPPLY2, OR1E1, SBDS, DHRS4, ARHGEF10, RTCA, MAPK7, ETV1, PDCD2, ZNF417, XCL1, SLC25A15, METTL6, OR7G2, HCAR3, HINFP, FAM153A, PTPRB, ZNF222, FKBP3, TDRD7,
CLEC1A, LSMEM1, SLC4A4, ACY1, IRGC, CLASRP, FIS1, ANKRD6, KPNA5, TAF7, ZFP69, ZNF69, LRRC31, GALNT6, DBNDD2, RIOK2, MICA, ECHDC2, TMC1, CCT4, ERMP1, TGFBR3, SYCP2, SCARA3, TAS2R30,
DIS3L2, AXDND1, POLR2G, COMMD1, GRAMD1A, MYG1, SMIM33, CFAP95, TMSB15C, RASAL2, GDNF, PDCD2L, SGSM3, RSPH9, RFC2, MRPS17, BCL2L14, GTF2H4, AP1S1, PDP2, RPL7A, RNASEH2A, AEBP2, SNAPC2, SLC11A1,
TMEM209, MCTS1, F12, RPP40, SYNE1, YEATS2, PMM1, ZMYND11, AHCY, GABPB2, FUT5, GLT6D1, DAZAP2, CDC42SE1, PIK3R4, OR2H1, GNB5, DCAF15, MICU3, TMEM220, EMC3, ZNF761, KANSL3, ATG101, RPGR,
OR1L8, HENMT1, MLST8, DCUN1D1, SLC25A3, MIIP, MED22, FER1L5, MOSPD3, MAP1LC3C, CCDC18, GLYCTK, DEDD2, HLA-DRA, OR11A1, STXBP1, RPL11, FLT3LG, CGNL1, SPDYE16, SOCS2, FOXD4L1, TXNRD1, HTR3C, TSPAN1,
ATCAY, FKBP4, CACHD1, USP6, SCAND3, MCTS2, RLIG1, NCK2, ACMSD, SLC10A6, MYL6B, MOG, THOP1, OR14C36, MPP3, FRMD7, BAZ2B, PLPPR2, SYK, STAT4, P2RX7, PTCRA, ERLIN2, KAT7, RAB19,
E2F4, SSBP3, ASXL1, EMC2, BCAP29, CALHM6, JAML, DHX37, PPP1R11, TCEANC, JAM3, MS4A13, RELB, PTPN4, DHX38, HMG20A, SMIM14, AGK, HLA-G, ARHGEF18

Link: https://ncbi.nlm.nih.gov/gene/6304
